# SYT15

Organism: Homo sapiens
Source: Harmonizome dataset Pathway Commons Protein-Protein Interactions
Set type: interacting protein
Association: protein-protein associations from low-throughput or high-throughput protein-protein interaction data
Measurement: association by data aggregation

synaptotagmin XV. This gene encodes a member of the Synaptotagmin (Syt) family of membrane trafficking proteins. Members of this family contain a transmembrane region and a C-terminal-type tandem C2 domain. Unlike related family members, the encoded protein may be involved in membrane trafficking in non-neuronal tissues. Two trancript variants encoding distinct isoforms have been identified for this gene. [provided by RefSeq, Jul 2008] (NCBI Entrez Gene Database, 83849)

Genes (2):
- NSF (N-ethylmaleimide sensitive factor, vesicle fusing ATPase)
- ELAVL1 (ELAV like RNA binding protein 1)

Link: http://www.ncbi.nlm.nih.gov/gene/83849
